Organism: Homo sapiens
Source: Enrichr library Rummagene signatures
Set type: gene sets mined from supplementary tables of open-access papers
Resource: https://rummagene.com/

Labelled up (64):
- PAMR1 (peptidase domain containing associated with muscle regeneration 1)
- FSCN1 (fascin actin-bundling protein 1)
- PXDN (peroxidasin)
- COL1A1 (collagen type I alpha 1 chain)
- THBS1 (thrombospondin 1)
- SI (sucrase-isomaltase)
- FAS (Fas cell surface death receptor)
- RCN3 (reticulocalbin 3)
- C1QTNF6 (C1q and TNF related 6)
- FSTL1 (follistatin like 1)
- FBN1 (fibrillin 1)
- KCP (kielin cysteine rich BMP regulator)
- ADAMTS2 (ADAM metallopeptidase with thrombospondin type 1 motif 2)
- SLC49A3 (solute carrier family 49 member 3)
- GXYLT2 (glucoside xylosyltransferase 2)
- FOXRED2 (FAD dependent oxidoreductase domain containing 2)
- HTR7 (5-hydroxytryptamine receptor 7)
- LOX (lysyl oxidase)
- FBLN1 (fibulin 1)
- SPARC (secreted protein acidic and cysteine rich)
- ITGA5 (integrin subunit alpha 5)
- HSPG2 (heparan sulfate proteoglycan 2)
- OLFML2B (olfactomedin like 2B)
- CCDC80 (coiled-coil domain containing 80)
- MFAP2 (microfibril associated protein 2)
- MMP2 (matrix metallopeptidase 2)
- CD248 (CD248 molecule)
- HEPACAM2 (HEPACAM family member 2)
- COL4A1 (collagen type IV alpha 1 chain)
- CDCA8 (cell division cycle associated 8)
- LIX1 (limb and CNS expressed 1)
- BMP1 (bone morphogenetic protein 1)
- NAT8 (N-acetyltransferase 8 (putative))
- TK1 (thymidine kinase 1)
- PTGFRN (prostaglandin F2 receptor inhibitor)
- R3HDML (R3H domain containing like)
- COL4A2 (collagen type IV alpha 2 chain)
- FMO2 (flavin containing dimethylaniline monoxygenase 2)
- COL6A3 (collagen type VI alpha 3 chain)
- COL11A1 (collagen type XI alpha 1 chain)
- MT-ND3 (mitochondrially encoded NADH dehydrogenase 3)
- PRLR (prolactin receptor)
- COL3A1 (collagen type III alpha 1 chain)
- COL1A2 (collagen type I alpha 2 chain)
- DIPK1B (divergent protein kinase domain 1B)
- COL6A1 (collagen type VI alpha 1 chain)
- LRP1 (LDL receptor related protein 1)
- PCOLCE (procollagen C-endopeptidase enhancer)
- NDN (necdin, MAGE family member)
- COL15A1 (collagen type XV alpha 1 chain)
- COL5A1 (collagen type V alpha 1 chain)
- ABCA4 (ATP binding cassette subfamily A member 4)
- PRSS35 (serine protease 35)
- FNDC1 (fibronectin type III domain containing 1)
- CERCAM (cerebral endothelial cell adhesion molecule)
- COL6A2 (collagen type VI alpha 2 chain)
- PECR (peroxisomal trans-2-enoyl-CoA reductase)
- NID2 (nidogen 2)
- NAT8B (N-acetyltransferase 8B (putative, gene/pseudogene))
- FN1 (fibronectin 1)
- UGT1A6 (UDP glucuronosyltransferase family 1 member A6)
- BGN (biglycan)
- IDO2 (indoleamine 2,3-dioxygenase 2)
- SLC26A4 (solute carrier family 26 member 4)

Gene set: PMC5711945-41598 2017 Article 16603.nxml--Up-regulated DEGs In The Rapid Group
Study: PMC5711945
